Set: OCUG1
Species: Homo sapiens
Database: Harmonizome dataset DepMap CRISPR Gene Dependency
Description: Gallbladder Adenocarcinoma, NOS cell line (Cancer Dependency Map)
Link: https://depmap.org/portal/cell_line/ACH-001619
Set type: cell line
Association: gene-cell line associations by sensitivity of cell line to gene knockdown
Measurement: relative cell proliferation

Genes (1537):
REPS2, ASIC3, LMAN1, INHA, ZNF75D, ASB10, ABCB8, PTPRD, NRSN2, MECP2, GPR173, GABRA3, TRIM2, PYCARD, KLF14, CYP7B1, TFDP3, ERMARD, SUMO3, FBXO45, TBXAS1, DHRS9, CCDC183, FMN1, CHPF2,
C1orf174, CXCL8, CEP85L, LTC4S, UTF1, CSAG1, CCDC136, WWP1, OPRD1, CXCR1, MAN1A1, TTC21A, FAM180A, PTGR3, ONECUT2, FSTL3, PINK1, ZBTB47, BCL2L14, SALL3, IRAK1BP1, ABHD14A, PDIA2, SYNE1, SIPA1L2,
LDB2, SAMD11, RASAL3, CUEDC2, CDC42EP1, FGF9, GRIN3B, LRGUK, NR2E1, RFX2, CKM, PRSS53, NPPA, AGFG2, DUSP7, AFG1L, TAAR6, CCDC27, MAP4, ZNF398, ZNF786, COL6A1, NSG1, ZBTB48, RTL4,
UBXN7, CBLIF, TTC32, SNAP25, SRMS, RNF39, SENP5, IFNE, LONRF1, MTHFD1L, PRSS1, PRSS21, C1orf35, POLI, PCDHB4, ANKDD1B, PDIA4, PURG, GOLGA4, EPHX2, MAGEF1, C2CD4C, ITGB1BP2, LCORL, LGALS1,
DRC9, TTLL10, LEP, TRIM15, SLC22A13, SPIRE2, PTTG1IP, TTC3, RNF44, PLD1, AMH, S100A9, SH3BP1, FDCSP, KLHL25, TMEM18, AP3B2, POGLUT2, GCC1, NUTM2F, KLK6, INSYN1, ZMIZ2, UNC5A, TSPAN2,
TMEM200C, ARL4C, MGST2, SQSTM1, RNF222, PPP1R3G, PTRHD1, BMP2, CNKSR1, DHX57, PLA2G2F, GPR108, C6orf120, ST6GALNAC1, ADORA1, B3GNT9, RNASET2, NSG2, ROPN1L, TRAFD1, ACADVL, PADI1, ZNF639, SMIM10, PTPN4,
KIRREL3, MSANTD1, ZNF185, SLA2, ZCCHC2, ST8SIA2, GALNT7, FKBP2, PARP12, NUDT15, GPSM1, SUCLG2, TDRD6, PSMB10, MYOT, ZNF32, TAS2R3, EVA1C, NANOS1, TSPAN3, SAMD13, IFT80, CLIC3, TSPAN14, SAXO5,
FADS3, PFKFB2, ZNF461, FHOD3, SLC36A2, PIP, CCR9, MAGEC2, CCDC126, C2orf72, SLC13A4, SKI, PLTP, CA8, ZNF71, BTNL9, MSANTD2, FGF1, ZDBF2, C1QTNF12, SPN, HES6, APOM, CA3, UEVLD,
SKAP1, RNF148, MRNIP, CCAR2, ZNF432, IDS, CHDH, MAP3K7CL, GNPTG, IFNA14, PRSS48, IL4I1, KLHL33, DPEP3, ZXDB, ALKAL2, IFT56, CLPTM1L, CADM3, SH3BGR, SLC28A2, DGAT1, SLC10A2, SEL1L2, FSCN3,
C11orf24, BHMT2, TSPAN4, PLEKHG6, HECA, PLCXD2, CRYGN, CCRL2, NOSTRIN, RAP1GAP2, AIFM2, TARBP1, IGFBP1, TNFRSF18, CST3, KCNMB1, EIF4EBP3, ERLEC1, EYA2, F8, MRS2, OR2J3, CLEC4A, ATF6B, LRRC52,
PHF13, AMER2, NME3, PIAS3, CUTC, GLRA1, C1QTNF6, HDHD2, SLK, ANKRD40, DNAH11, FATE1, FBXO2, GPR162, HTR4, COL2A1, ZNF770, CPNE4, SLC44A2, TPPP3, HOMEZ, SORCS3, TAS1R3, CYB5D2, ENOSF1,
CALHM5, MYH11, PNMA5, BMP15, MAVS, ABCB6, CUX1, CLEC1A, BCL2L11, SLC23A3, N4BP2L1, CLIC4, GXYLT2, KLF13, GDF11, TPD52L1, SHFL, RHBDL3, PYGO2, GLS2, CREB5, LRRN4CL, ZBTB22, LSMEM2, YY1AP1,
SECTM1, DIO3, RUSC1, PNCK, CCL2, NLGN4X, HDDC2, ST3GAL6, ADAM28, IFNA1, PCCA, RPRD1A, ING5, MRGPRX4, IFT70A, AP1S3, RAB24, TRIP11, CYB5A, ANKHD1, PYDC1, MTMR8, DNASE1L3, CAPRIN2, SLC25A14,
MUL1, MAP10, C1orf159, SLC7A14, IDH3G, VTI1A, VWA1, DEGS2, ZNF212, TCERG1L, YPEL4, B9D1, MAGEA6, KLK1, C1QL3, VANGL2, RAPH1, CPLANE2, GDNF, HTR3C, PDCD2L, TMEM115, TMED9, TKTL1, CPA1,
FRMPD4, UBE3C, TUBA8, UBE2E3, GJB5, PDE6A, SYNDIG1, MAPK13, FNDC9, ERLIN2, RPS6KA2, DSTYK, AP1AR, FUCA1, TRIM13, NENF, RIPK1, TRIM58, TMEM223, SH3RF1, ASIC4, STING1, RBM46, NAA80, TMEM62,
ARL10, LIPM, B3GNT7, C8G, SCHIP1, ST7, STX11, CTSC, LGI3, TAS2R41, KCNK4, TMEM239, TBX4, SAG, CHRAC1, SLC37A2, FLRT1, TRMT44, TRIM65, EPHB6, DECR2, KIAA0319, PCDH7, SERPINF2, LRRC30,
ZNF331, SLC2A8, MAP7D3, APBB3, TMEM107, NSD1, GP1BA, SLC28A3, ZNF580, IP6K2, ZNF621, RNF38, EDN2, BRSK2, CEP68, SLC2A6, TCF23, STK39, CHCHD6, ASB16, CNTN4, IFNA8, TMEM86A, PROC, GPR180,
LZTS3, PF4, SLC9A3, RENBP, POU6F2, HID1, IRGC, TMX4, FMNL3, ZDHHC2, CBX2, TXNL1, CBY3, PPP3R2, DGKA, COLQ, F11, DAAM1, GIPR, YAF2, TMEM169, RFTN2, IFRD2, DAGLA, L1CAM,
CBLN1, RAP2C, SLC24A5, LMNTD2, PHLPP2, TNFSF13B, CDCA4, ASH1L, MIGA2, KCTD21, CLPTM1, TMEM131L, TNNI2, OBSCN, PRSS8, H1-4, MOGAT2, PAK5, FAM219A, SLC4A4, DOP1B, TSPAN13, FAM186B, SMIM2, ZNF512B,
GPNMB, RB1, SARDH, BCL2L10, RMDN3, GSTK1, PHF7, TRAF1, DNAJC14, ZNF189, PLG, GCDH, RELL2, GALNT2, MME, ITIH3, PLEKHM3, ISG15, SLC35A4, ZNF689, ITM2C, PLS1, CDHR2, BATF2, TSGA13,
MXD3, OR51Q1, CSPG5, YBX3, ZNF394, TNIP2, RELT, BMPER, LRRC17, SLC7A13, PDZD2, HES3, PCDHGB2, STK31, CASKIN1, C12orf57, NXN, ADISSP, TMEM151A, GLTP, CYS1, CDC42EP4, TRADD, CRYBG1, GSX2,
FAM24A, TENM1, CUZD1, H1-1, MARVELD3, TMEM44, NLRP12, LYAR, INIP, CLDN7, TOP1MT, HNRNPAB, CEBPA, SSH3, ZNF219, SLC39A4, QSOX2, KLHL6, VIPR2, EHF, TTLL4, RALGDS, ALDH1A1, C1orf21, ANXA2R,
NEK6, TBATA, BEAN1, EHBP1L1, VIPR1, TM7SF2, SNTG1, BORCS6, PCNX1, CLDN3, TMEM184A, CAMK2A, HACL1, SORBS2, MEP1A, ADGRA3, NANOGNB, PRXL2A, PRKX, RXRB, PDIA6, GALNS, RAB43, AGRN, FLVCR2,
CEP41, BRICD5, SLC4A9, CHRDL1, LGR5, TSSK4, XTBD1, H2AC21, FGF13, BTNL3, ESRRA, OSR1, KHDC1, IRX4, SNRPN, METTL2B, GRXCR2, BEND3, HDAC11, FARP2, MAP3K12, PSG3, ARV1, PKP3, PRR22,
BEND2, VN1R2, MUSK, TYW2, BAG2, UCMA, HDAC10, NMNAT3, NAT9, AKR1D1, AP1M2, MGP, PCDHA7, MTFR1L, TIAM2, SLC25A41, HCAR1, ALDH1A3, FAM234B, ATP2C1, ARSI, LBP, VPS37D, RHO, GDPD2,
USP31, PIK3C2A, HES4, TRAF3IP2, AGPAT2, TUBA4A, PASK, STRA8, MCF2L, PANK3, KLK13, C22orf42, ERAP2, AZU1, DNMT3A, ZNF846, ACVR1B, ARNT, PTPRO, BAAT, NT5C, SERPIND1, IDNK, CLDN10, TRIM25,
FNDC3B, SHARPIN, CAPS, STS, ACOT2, SHC4, NAV1, ANO1, HOXD1, SCRG1, RSPH4A, TAGLN2, WDR5B, PLAG1, TRAPPC3L, CNST, CGREF1, ISX, EPS8L2, KLHDC8A, AGMAT, ARL4D, MTM1, MAGEB10, SP5,
MRTFB, PITX1, SLC12A8, DMBX1, ISM2, ZNF266, KRT78, TMED3, HOXA1, CLN8, BLK, ROS1, SLC17A9, RAB15, RAB19, CAST, LIMA1, RAB22A, KRTAP5-10, ATXN1L, MPV17, RHBDL1, B4GALT2, ARRDC4, DSEL,
ADAMDEC1, JPH4, TM4SF19, PPP1R18, MARCHF3, PRRG3, FAM217A, TUFT1, NR4A1, PLGRKT, LRRC19, FMO5, CMTM4, S1PR2, PLXNA1, HERPUD2, MFSD11, CYTIP, HES2, MINDY2, LRBA, RTKN, PPARGC1B, PLPPR1, NKAIN4,
CYSRT1, MBD3L1, KDM4B, NAPRT, PGBD2, RDH11, CCDC127, SLC46A3, FGD6, C1orf87, SLC60A2, C4BPB, FBXL6, CTSF, GPR15, WWC1, BCL2L12, SLC6A15, SYTL3, RGS11, NTRK3, MAP2K2, MFAP2, PIGO, CHI3L1,
CCL25, MAP7D2, SLFN13, POMC, XKR4, NFE2L2, ERN2, TMEFF2, FSCN1, SIRT3, OXLD1, SLC51A, RASGRP2, GCNT1, CCDC85B, IGF1, NME1, DFFB, TFE3, TUSC2, ANGPTL4, RHOT1, GANC, FKBP15, C11orf42,
FAIM2, ZNF768, USH1C, TLE3, TBL2, CIB4, FAM193B, CAMSAP1, PWWP2A, ARID5A, LTB4R, PMEL, LBX1, NPPC, EIF4G3, CDYL, PDZD4, HNRNPA0, MCOLN1, SOCS2, C21orf91, BCAP31, DNAJB12, DALRD3, CTNNBIP1,
TNNC2, HORMAD1, ACKR3, TTLL11, RALYL, GRK6, SAMD5, TMEM215, TAOK2, VSTM2L, NUAK1, ZMIZ1, ICAM4, RASSF4, LMAN2L, RIMOC1, DDRGK1, RNASE9, SRXN1, PPM1H, MOBP, OR9G4, TOMM7, REN, C6orf132,
POU4F3, CSNK2A1, BLID, SLC9A8, BFSP2, HOXB7, VIL1, KPNA3, RASSF6, PSORS1C2, PLA2R1, SSMEM1, LRATD1, SLC2A2, FAM131B, SLC16A5, CALB1, DECR1, NOXRED1, PTPN6, PARVB, STON2, TNFRSF10A, ENTPD3, MAPK1IP1L,
TRIM52, TDRD7, MAGEE2, FPR1, TTC23, DUSP19, ODC1, TTC39B, ADNP, DBP, IFITM5, DENND11, RGS17, AFF4, WNT3A, PTH1R, KRTAP17-1, GAB4, PLSCR3, DHRS11, EEF1AKMT4, SH2B3, SPAM1, GPR75, ZNF211,
OVGP1, CANX, CARNS1, ZEB1, THSD4, SLC27A6, ATPSCKMT, LCK, ASB14, CCDC87, KHDRBS3, DCAF11, CRIP1, RNF167, CHRNA1, NCEH1, N4BP2L2, CAMK2N2, HSP90AA1, UBXN10, MTHFS, CDR2L, SERPINC1, LRRC59, GAB1,
DPPA2, MCTP1, GOLGA2, OR51F2, CLCF1, PRR14L, ANKRD17, AQP4, UGT1A1, HSPA12A, PCYOX1L, OR4F15, RLIM, PIM1, G6PC3, PNPLA2, MYPN, FEM1B, TAGLN, B3GNT4, CSKMT, GPR151, TRPC1, ZSCAN31, KRTCAP2,
MANEA, PACC1, ABRA, DAZAP2, TNFRSF1A, KANK1, NID2, S100A11, SCARF1, RNF217, USP13, CSRP1, POLM, RNASE10, DNAAF11, ZP1, KLHL28, MXRA8, TMEM43, ADGRG3, SCN10A, ESYT1, OR9A4, PPFIA3, CIROZ,
KBTBD11, MFGE8, ZSCAN16, MOB3C, RNF123, RBKS, GRB14, POPDC2, OGFOD2, FBP1, NPB, IGFBP4, ALPP, DEFA6, ZC3H12C, SLC33A1, SERPINB2, PNPLA5, SLC4A11, HSD17B3, NEMP2, MLC1, TMEM71, TIA1, PNLIPRP1,
CELF3, TRIM39, CDH23, FSIP2, B4GALT3, AIP, KCNA7, KIF21B, RETREG2, PANX2, TNFRSF4, TMEM97, TSPOAP1, DYNLT1, ZBTB7C, NPFFR1, CHRNA4, ENDOV, ZNF687, ARHGAP31, DPYSL3, SLC25A43, TLE1, VTN, AQP2,
NIBAN3, RAB39A, HACD1, HAVCR2, CP, CNPY2, GABRE, SNX15, RBFOX1, CEP164, AMDHD1, PLOD1, ICMT, DENND2A, LIME1, SELENBP1, TGM4, SLC5A6, SIGLEC6, ALOX15B, F7, UBXN11, FAM76A, RHOB, COQ10A,
ALDH9A1, CFI, SPAG8, BANK1, PBOV1, TBC1D19, RANGRF, RIOK3, ALG5, SOD3, RAC3, VSIG2, E2F4, YIF1B, FRZB, CDHR5, TSHR, APP, FADD, CREB3L3, CDK5R1, CXCL13, YDJC, RAB17, RO60,
ZNF837, TMEM244, AGER, CLK1, LAD1, CLDND1, FGF18, TNFRSF19, MYCT1, TEX261, ARHGEF26, ARHGAP22, GALK1, SLC17A4, ANGPT2, THAP8, ZNF440, PLEKHG7, KAT6A, KCTD13, FN3KRP, CYP4Z1, HERC6, FOXP3, BAALC,
ASXL3, MINDY1, RNF113B, RTP5, CXorf66, XRCC1, CACNA1G, GSTA4, ARHGEF10, DLG1, ITGA4, GSN, TOR3A, CDA, SLC6A19, AFAP1, ANKRD13C, MYOM1, SIRT7, TESMIN, ZNF283, FSCN2, PRKAG1, AIDA, HMBOX1,
RAB20, DGKI, EFNA4, MITF, NRBP2, GOLPH3L, DYNLT3, PARK7, SERPINA1, SAP30, UNC79, APOL2, HHIP, ADGRG1, IGF2R, UBQLN2, ASPHD1, ALDH6A1, ARID3B, FAM3A, FAM229A, PPP1R3B, ATP1B1, ZBTB33, PIM3,
PEAK1, TBC1D10C, FXYD7, HHIPL2, C10orf71, OGFRL1, THAP3, TENM3, TMEM160, FGD5, SSR2, ZNF337, MID1, PROCA1, HES7, MSRB2, SLC30A3, SH2D1B, FAM161A, CALB2, PLD5, ZKSCAN3, CIMIP2B, CT47B1, DCANP1,
H1-5, EXD2, SCCPDH, ZNF783, SLC36A4, ABLIM2, UBE2Q2, OR51V1, SCN2A, SLCO5A1, IL6R, CNRIP1, STPG3, GTPBP3, MAP3K3, CHRDL2, DPM2, FRMD3, MS4A8, WBP2NL, CFAP91, CDC42EP3, MBD2, GGH, B4GALNT2,
BAZ2B, CATIP, IGFL2, INPP5A, SPRY2, PYGB, LAPTM4B, CEMP1, ARMCX3, CTXN2, MYL3, NEGR1, CHPF, ADH1B, VWA7, KIF9, GLYR1, FAM76B, CYP2W1, PCSK4, DCHS1, NLRP4, RCVRN, BNIP3L, RGS3,
IQCC, CAPN1, HR, CD59, TBC1D13, PHOSPHO1, BPIFA1, STX19, KRTAP5-6, HDAC7, NAV3, ADRM1, RTP1, PNKD, LURAP1, IFNGR2, TMEM54, RNF216, CFAP90, MAP3K11, SLC2A14, MROH6, CD99L2, FSTL5, SSR4,
SACS, ODAD1, SDC1, DNAAF9, ABCC8, CYP27A1, PPARA, SMIM24, TAT, SCGB1D4, JPT2, CUL9, CYBB, UCP1, SLC75A1, SLC6A14, FOXQ1, RCOR2, HTR1D, CAMK1, DEDD, GM2A, NRIP3, TBC1D22B, CALY,
HKDC1, OR11A1, CNIH3, ATP5MC1, DPY19L2, CXXC4, SPINT3, TNFRSF11A, TRPM2, GABRA6, KAT6B, ADGRG2, CACNA1H, IL4, BAIAP2, IL9R, HLA-DPA1, SULT2A1, FPR2, UBE2J2, UBASH3B, OPN4, TRIR, SAMD7, KCNA10,
PDE6B, MBNL3, PPP4R4, LRRC75A, SLC34A3, DIPK1A, SH2D2A, SHANK1, CCDC78, GFOD1, HPGDS, CLRN3, TPM4, ADCY6, PHKG1, KLRG1, SEPTIN12, SLC14A1, EPHB3, APCDD1, EEPD1, MAPK14, CNGB3, KRTAP12-3, ATP4A,
RASL11B, KIFC2, CYP2A6, SP9, UBE2B, DUSP18, COTL1, RTP3, EHD3, NTSR2, SLC36A3, OR52M1, C20orf144, PAOX, PSD, RSBN1L, MTAP, PLCH2, IKBIP, UBE2QL1, FLRT2, CAPZA3, SIGIRR, POMT1, P4HTM,
IL17F, PDCD6, SPIN3, IBTK, CAVIN2, IRS2, ANXA6, YTHDF1, EPB41L4B, ZNF831, SPATA2, SHISAL1, SH2D5, PBX2, CYP1A1, ARFGAP2, CEP290, H3C7, LRSAM1, E2F3, ALPK1, DLK2, XAGE2, SLC26A7, LPO,
NRG4, GAS2L2, SLC38A4, ANGPT4, VTCN1, CYBC1, TDRD1, SP4, C3orf70, GPR158, ZNF750, IL15, ST6GAL2, ZNF419, ANKRD26, CATSPER4, CRACR2A, FKBP1A, CC2D1B, ARL13A, REEP6, CLSTN1, FAM168B, CD52, AARSD1,
TPMT, CIMIP7, KDM1A, DNAJC4, PBX3, PINLYP, BHLHE41, IFITM2, SIK1, MMP1, JOSD1, CNN3, STIM2, KRTAP21-3, SULF2, CERS2, KPTN, SMIM1, LRMDA, UBAC1, PCYT1B, LPXN, OR13C9, TOP2B, STK35,
SCAI, PARD6G, EVX1, UACA, BHLHA9, RIMBP3, TESK1, BTC, MAP1B, VWA5A, SP100, CORO1B, TTR, ANKRD33B, FBXO24, ARTN, ADORA2B, GSTZ1, IFT140, ZHX3, ANGPTL7, MIOX, TNC, HNRNPUL2, TAF4,
OR7A5, CCR6, TGFA, MFSD6, TCEANC2, IDH1, ACAP1, RGS14, CARD10, ACAT2, ABCG5, CRYGS, DNAJC15, FNDC1, STIMATE, KIAA0408, ITGB2, GLI3, GPR20, GLIPR1L1, HBEGF, HSPG2, SPIRE1, OVCA2, H4C1,
RGN, EOLA2, CEL, STK38L, CDC14B, GPX7, LMCD1, CHST11, CACNG4, ZDHHC19, STAB2, ABCB10, HP1BP3, NRBF2, HNF1B, ZGLP1, IFI30, MACROD2, CHKA, MKX, THBS3, ZNG1A, MUC4, TAS2R60, FAM170A,
PTPRU, FMR1NB, ARG1, RCN2, GRM4, SLFN5, PLAAT4, TSBP1, PTPRK, HNRNPA1L2, ASGR2, RBM34, UBE3B, DUSP21, FASTKD1, KLF12, C1QL1, ZNF250, USP47, ARSA, PCNX3, LGR4, WFDC2, LDLRAD4, HNRNPUL1,
MVB12B, NEURL2, ANKRD13D, CIMIP2A, TEX36, TMEM72, C4BPA, CAV1, CTSS, INSC, FIBIN, RCN1, CCDC39, SNX25, FXYD4, DHRS13, CD70, ZC3H14, SLC9D1, HS6ST3, CTIF, PCOLCE2, REPIN1, ZNF454, STAC,
HMSD, SLC38A12, F2RL1, PPID, ABCG4, FAM168A, DIPK1B, HLF, DYNLT2B, DVL1, RBM47, TMUB1
